Organism: Mus musculus
Source: Mouse Genome Informatics, Mammalian Phenotype annotations of single-gene genotypes

Genes whose perturbation gives this phenotype (3):
- Dsg3 (desmoglein 3): Dsg3<sqk>/Dsg3<sqk> PMID:25542773
- Pbx1 (pre B cell leukemia homeobox 1): Pbx1<em1Dunw>/Pbx1<em1Dunw> PMID:31625560
- Hoxa3 (homeobox A3): Hoxa3<tm1Mrc>/Hoxa3<tm1Mrc> PMID:1673020

Phenotype: larynx stenosis
abnormal narrowing or constriction of the organ of voice production located between the pharynx and the trachea
Identifier: MP:0012491
Synonyms: laryngeal stenosis; narrow larynx
Parent terms: is a abnormal larynx morphology
Child terms with annotated genes: subglottis stenosis (1)
